# PRY2

Organism: Homo sapiens
Source: miEAA, miRTarBase mature

microRNAs (18):
- hsa-miR-1229-3p
- hsa-miR-125a-3p
- hsa-miR-26b-5p
- hsa-miR-29a-3p
- hsa-miR-29b-3p
- hsa-miR-29c-3p
- hsa-miR-3164
- hsa-miR-3620-3p
- hsa-miR-4733-3p
- hsa-miR-504-5p
- hsa-miR-5682
- hsa-miR-6511a-3p
- hsa-miR-6511b-3p
- hsa-miR-6784-3p
- hsa-miR-6820-3p
- hsa-miR-6862-3p
- hsa-miR-6865-3p
- hsa-miR-6871-3p
